autosomal recessive spinocerebellar ataxia 26
Xenopus laevis, Alliance of Genome Resources disease annotations

An autosomal recessive cerebellar ataxia that has material basis in compound heterozygous mutation in the XRCC1 gene on chromosome 19q13.

Identifier: DOID:0080260
Synonyms: SCAR26
Parent terms: is a autosomal recessive cerebellar ataxia
Evidence codes: IEA electronic annotation

Associated genes (2):
- xrcc1.L (X-ray repair complementing defective repair in Chinese hamster cells 1 L homeolog): implicated via orthology, IEA based on XRCC1 (Hsa)
- xrcc1.S (X-ray repair complementing defective repair in Chinese hamster cells 1 S homeolog): implicated via orthology, IEA based on XRCC1 (Hsa)
